Set: spinning
Species: Mus musculus (genes given as human orthologs)
Database: Harmonizome dataset MPO Gene-Phenotype Associations
Description: repetitive rolling of the body (Mammalian Phenotype Ontology, MP_0001411)
Link: http://www.informatics.jax.org/searches/Phat.cgi?id=MP:0001411
Set type: phenotype
Association: gene-phenotype associations from phenotyping studies of knockout mice
Measurement: association by various assays depending on phenotype

Genes (8):
BDNF, CELSR1, COL2A1, KCNQ1, SELE, SELP, SLC12A2, USP18
